Organism: Homo sapiens
Source: Enrichr library Cancer Cell Line Encyclopedia
Set type: genes highly expressed in a cancer cell line relative to other lines
Resource: https://portals.broadinstitute.org/ccle/home

Genes (119):
ABCA12, ABCA8, ACE2, ADGRF1, ADGRF4, ADGRF5, ALPP, ATP13A4, B3GNT7, BTC, C16orf89, CA10, CAPN8, CCDC134, CCT6A, CDC50B, CFHR2, CLDN9, CLTRN, CNOT12, CXCL17, DENND6B, DMBX1, DMPK, DNM3,
EDNRA, EGFR, ENPP3, ENTPD3, ENTREP1, ERG28, ESYT2, EVPL, FAM20A, FGFR3, FLVCR2, FUT3, GDPD3, GGT5, GPRIN2, GRHL1, HIP1, HOPX, ICAM1, IL36RN, IVL, JDP2, KCNQ3, LANCL2, LIMK1,
LLGL1, LMBRD2, LMO3, LOC100131434, LOC100505547, LOC100507221, LOC338651, LOC400940, LOC692247, MAB21L4, MAP3K9, MUC1, MUC15, NAALADL2, NAPSA, NECTIN4, NIPSNAP2, NKX2-1, NKX2-1-AS1, NPEPPS, NRK, NTN1, NYNRIN, ONECUT3, PBX2,
PCDH19, PCDH20, PCP4L1, PHACTR3, PIGA, PON3, PPARD, PRODH, PRSS22, PRSS8, PTGS2, PWWP3B, RNASE1, SACK1E, SEC61G, SFTA2, SFTA3, SFTPA2, SFTPB, SFTPD, SHISA3, SLC16A9, SLC22A31, SLC34A2, SLC60A1,
SLCO2A1, SMIM11, SMIM5, SMPDL3B, SRPX2, ST8SIA1, STEAP4, STK31, SUMF2, TECPR1, TLE2, TMEM150A, TMPRSS11E, TMPRSS13, TNMD, TREM1, TRPC6, UPK2, VSTM2L

Gene list: NCIH3255 LUNG
